HMBOX1 (homeobox containing 1)
Homo sapiens, ChEA3 tissue library, endocrine glands

Content: genes co-expressed with the factor in samples of this tissue

Co-expressed genes (300):
LINC00680, ZNF608, MLYCD, FLVCR2, POM121L9P, PRR13P1, ACKR5, FMO2, IRAK3, TBC1D14, MEF2C, ZRANB1, IL2RA, TAOK1, PDPR, ZNF280D, RP11-504P24.3, AC004381.8, CD38, PLEKHM3, ANKRD20A19P, RP11-478C6.2, RP11-1023L17.1, CLCA4, CHMP1B2P,
PTPRB, PTEN, BAZ2B, PRKG1, OR2A1, USP3, PARGP1, PDXDC2P, ITPRIPL2, SUGT1, NKAPP1, RP11-231C14.6, RORA, SUGT1P3, INO80D, NUDT3, POLR1HASP, RP11-308D16.2, UHRF2P1, CAPS2, MTRNR2L12, STEAP4, SEC16B, RP11-815J4.6, TTBK2,
OR14A2, ZNF839P1, TPTE2P5, KIF27, VPS13A, ZNF518A, JRK, RP11-741G21.1, SULT1A3, HAPSTR1, RP11-526A4.1, CCDC7, STX17, TMED11P, PLGLB1, XX-CR54.1, PINK1, DLGAP2, NFATC3, TBC1D4, DIS3L2, RP11-96C23.11, RP11-15B24.5, ZBTB20, ZCCHC7,
NEURL1B, MAP3K5, RP11-1277A3.2, AC006116.20, ABCA8, RP13-210D15.9, CLASP2, GRIP2, ASXL3, HLA-L, PRICKLE2, HSPA12A, RP11-252A24.2, GUCY1A2, VSTM2A, FGF10, TULP4, C1QTNF3-AMACR, API5P2, LMAN1L, NBPF1, BMS1P4, CECR7, SDHAP1, RBBP4P2,
HHIP, FGF7, CSNK1G1, GASK1B, EVI5, BPIFA3, OR2A42, ADAM32, H3P4, PTPRQ, BNIP3P26, OR52V1P, TMEM260, MRLN, AGAP5, RP11-834C11.7, TPTE2P1, COBLL1, CSPG4P11, BMS1P1, RP11-574E24.3, RGSL1, KHDRBS2, ADIPOQ, RP11-23J9.7,
CARINH, ZFY, LRRC8B, RP11-184J23.2, TEX13C, SYNM, TTC6, RP11-574K11.31, MRPS6P2, RP11-265D19.6, CCDC150P1, ANOS2P, ACSM5P1, SLC25A51, HLA-DPB2, OR52H2P, PARG, ALG1L2, RP13-33H18.1, RPS21P4, SNX18P3, MISFA, CCDC90B, NPR1, RRN3P2,
RP11-726G1.1, STAC3, LRP1, ATOSA, OR6F1, CDR1, RP11-295P9.13, STARD13, CCDC180, DPYS, RP11-756A22.7, MATN1, AC092835.2, SPINK7, MED28P7, KLHL42, AF011889.5, KIF28P, ULK4, RP11-206L10.8, ANO5, ZNF337, MCHR2, RP11-236F9.2, ST7,
KRT8P50, RP11-128B16.5, AC003989.3, CLSTN2, INPP5A, ANKRD18A, RP11-403I13.4, FBXO25, GHRL, CUL5, COCH, RNASE7, ANK2, KIZ, SSUH2, MGAM2, PLN, ENPP7P4, NIP7P3, PRSS51, ENPP7P1, UBE2Q2P2, RP11-49K24.5, DNM1P51, ALDH1L1,
AC108938.5, BP-2171C21.2, NBPF12, GRK3, PRB3, RP11-433C9.3, KCNJ10, ZKSCAN2, NKX6-2, PGM5, ADH1B, BMS1P7, SYNPO2, C14orf180, RP11-340E6.1, CLTCL1, RNASE2, RP11-894J14.5, ADRB3, PLCL2, NLK, FTCDNL1, DNAJB13, FUT4, ANKRD18DP,
LRIG2, RNY4P13, RP11-275F13.3, STRIP1, HMGN2P38, INHCAP, LDC1P, ZBTB32, POLDIP2, MRPL35P3, RP11-141C7.2, SIGLEC8, CAPN3, RP11-382B18.5, WNK3, CTD-2547E10.6, MTRNR2L8, RP11-403F21.4, H3-4, PTCHD3P1, OR10R3P, RP11-645C24.4, LRRC37A17P, HSFY2, AC005779.2,
LAMA2, DDHD1, RPL23AP51, CALML3, OR2C3, TRGV2, FOXN3, MRGPRF, CCDC179, PPP1R9A, IQCH, RIC1, ADAM7, ADH1A, TPTEP1, PTPRS, RP11-794P6.2, RP5-937E21.8, DEFB109A, ZNF550, C16orf82, RP11-451G4.2, SLC25A24P1, RP11-495P10.10, DEFB109B,
RP11-84A14.6, CXorf51B, RP11-353N4.5, NBPF5P, SPATA31G1, SCN3A, AKAP13, FCGR1A, GLUD1P3, ZNF444P1, BIRC6, TMF1, FBXL13, PPP1R2B, DNAJB8, XX-FW81066F1.2, FBXW8, UBXN8, PDZK1P1, GTF2IP12, MIPEPP3, RP11-322N21.2, MRPS31P5, HCG27, ANKRD62P1
